Organism: Mus musculus
Source: CellMarker 2.0
Tissue: Brain
Condition: normal

Marker genes (2):
- Ndnf (neuron-derived neurotrophic factor): experiment (PMID 31937309)
- Pcp4 (Purkinje cell protein 4): experiment (PMID 31937309)

Cell type: Pyramidal neuron, Brain
Cell Ontology: CL:0000598
Papers: Spatiotemporal mapping of RNA editing in the developing mouse brain using in situ sequencing reveals regional and cell-type-specific regulation. BMC biology 2020 (PMID 31937309)
